# OPRD1

Organism: Homo sapiens
Source: Harmonizome dataset Pathway Commons Protein-Protein Interactions
Set type: interacting protein
Association: protein-protein associations from low-throughput or high-throughput protein-protein interaction data
Measurement: association by data aggregation

opioid receptor, delta 1.  (NCBI Entrez Gene Database, 4985)

Genes (27):
- UBC (ubiquitin C)
- PRKCA (protein kinase C alpha)
- OPRK1 (opioid receptor kappa 1)
- CANX (calnexin)
- ATP2A2 (ATPase sarcoplasmic/endoplasmic reticulum Ca2+ transporting 2)
- PRKCE (protein kinase C epsilon)
- GRK7 (G protein-coupled receptor kinase 7)
- GNAO1 (G protein subunit alpha o1)
- GNAI2 (G protein subunit alpha i2)
- ADRB2 (adrenoceptor beta 2)
- GRK5 (G protein-coupled receptor kinase 5)
- GRK2 (G protein-coupled receptor kinase 2)
- OPRM1 (opioid receptor mu 1)
- GRK4 (G protein-coupled receptor kinase 4)
- GNA15 (G protein subunit alpha 15)
- GNAI1 (G protein subunit alpha i1)
- GPRASP1 (G protein-coupled receptor associated sorting protein 1)
- GRK6 (G protein-coupled receptor kinase 6)
- ARRB2 (arrestin beta 2)
- GRK1 (G protein-coupled receptor kinase 1)
- SEC61A1 (SEC61 translocon subunit alpha 1)
- GRK3 (G protein-coupled receptor kinase 3)
- PRKCD (protein kinase C delta)
- HSPA4 (heat shock protein family A (Hsp70) member 4)
- KLHL3 (kelch like family member 3)
- ARRB1 (arrestin beta 1)
- GNAZ (G protein subunit alpha z)

Link: http://www.ncbi.nlm.nih.gov/gene/4985
